# MP_ABNORMAL_TRABECULA_CARNEA_MORPHOLOGY

Organism: Mus musculus
Source: MSigDB 2026.2.Mm, Mammalian Phenotype Ontology

any structural anomaly of the supporting bundles of muscular fibers lining the walls of the ventricles of the heart

Members (77):
- Abl1 (Abl proto-oncogene 1, non-receptor tyrosine kinase)
- Acvrl1 (activin A receptor, type II-like 1)
- Adam17 (a disintegrin and metallopeptidase domain 17)
- Ankrd17 (ankyrin repeat domain 17)
- Bmp10 (bone morphogenetic protein 10)
- Calr (calreticulin)
- Csde1 (cold shock domain containing E1, RNA binding)
- Csnk2a1 (casein kinase 2, alpha 1 polypeptide)
- Dll4 (delta like canonical Notch ligand 4)
- Egln1 (egl-9 family hypoxia-inducible factor 1)
- Ep300 (E1A binding protein p300)
- Erbb2 (erb-b2 receptor tyrosine kinase 2)
- Erbb4 (erb-b2 receptor tyrosine kinase 4)
- Fadd (Fas associated via death domain)
- Fgf16 (fibroblast growth factor 16)
- Fgfr2 (fibroblast growth factor receptor 2)
- Fkbp1a (FK506 binding protein 1a)
- Foxh1 (forkhead box H1)
- Gja1 (gap junction protein, alpha 1)
- Gjc1 (gap junction protein, gamma 1)
- Grk2 (G protein-coupled receptor kinase 2)
- Gys1 (glycogen synthase 1, muscle)
- Hand2 (heart and neural crest derivatives expressed 2)
- Has2 (hyaluronan synthase 2)
- Hspb7 (heat shock protein family B (small) member 7)
- Htr2b (5-hydroxytryptamine (serotonin) receptor 2B)
- Itgav (integrin alpha V)
- Jarid2 (jumonji and AT-rich interaction domain containing 2)
- Jup (junction plakoglobin)
- Lats2 (large tumor suppressor 2)
- Map3k3 (mitogen-activated protein kinase kinase kinase 3)
- Mapk7 (mitogen-activated protein kinase 7)
- Mecom (MDS1 and EVI1 complex locus)
- Med1 (mediator complex subunit 1)
- Med24 (mediator complex subunit 24)
- Mef2c (myocyte enhancer factor 2C)
- Megf8 (multiple EGF-like-domains 8)
- Men1 (multiple endocrine neoplasia 1)
- Mospd3 (motile sperm domain containing 3)
- Mycn (Mycn proto-oncogene, bHLH transcription factor)
- Myl7 (myosin, light polypeptide 7, regulatory)
- Ncoa6 (nuclear receptor coactivator 6)
- Nkx2-5 (NK2 homeobox 5)
- Nodal (nodal growth differentiation factor)
- Notch1 (notch 1)
- Nr2f2 (nuclear receptor subfamily 2, group F, member 2)
- Nrg1 (neuregulin 1)
- Pdlim3 (PDZ and LIM domain 3)
- Pkp2 (plakophilin 2)
- Por (cytochrome p450 oxidoreductase)
- Rb1cc1 (RB1-inducible coiled-coil 1)
- Rbp4 (retinol binding protein 4, plasma)
- Rbpj (recombination signal binding protein for immunoglobulin kappa J region)
- Rxra (retinoid X receptor alpha)
- Scn5a (sodium channel, voltage-gated, type V, alpha)
- Shc1 (src homology 2 domain-containing transforming protein C1)
- Slc8a1 (solute carrier family 8 (sodium/calcium exchanger), member 1)
- Smad7 (SMAD family member 7)
- Smyd1 (SET and MYND domain containing 1)
- Srsf5 (serine and arginine-rich splicing factor 5)
- Tead1 (TEA domain family member 1)
- Tek (TEK receptor tyrosine kinase)
- Tgfb2 (transforming growth factor, beta 2)
- Tgfbr3 (transforming growth factor, beta receptor III)
- Thap11 (THAP domain containing 11)
- Tmem100 (transmembrane protein 100)
- Trim37 (tripartite motif-containing 37)
- Ttn (titin)
- Txnrd2 (thioredoxin reductase 2)
- Ubp1 (upstream binding protein 1)
- Wasf2 (WASP family, member 2)
- Wdfy3 (WD repeat and FYVE domain containing 3)
- Wnk1 (WNK lysine deficient protein kinase 1)
- Xbp1 (X-box binding protein 1)
- Xirp1 (xin actin-binding repeat containing 1)
- Xirp2 (xin actin-binding repeat containing 2)
- Zfp36l1 (zinc finger protein 36, C3H type-like 1)

Exact source: MP:0004067
